regulation of epidermal cell differentiation
Mus musculus, Gene Ontology annotations

Any process that modulates the frequency, rate or extent of epidermal cell differentiation.

Identifier: GO:0045604
Parent terms: is a regulation of epithelial cell differentiation; is a regulation of epidermis development
Regulates: regulates epidermal cell differentiation
Child terms with annotated genes: negative regulation of epidermal cell differentiation (17); positive regulation of epidermal cell differentiation (29); regulation of inner ear auditory receptor cell differentiation (10); regulation of keratinocyte differentiation (45)
Aspect: biological process
Evidence codes: IBA biological aspect of ancestor; IEA electronic annotation; IGI genetic interaction; IMP mutant phenotype; ISO sequence orthology

Genes annotated directly (4):
- Keap1 (kelch-like ECH-associated protein 1): acts upstream of or within, IMP PMID:15087497
- Klf7 (Kruppel-like transcription factor 7 (ubiquitous)): involved in, IEA; ISO
- Maff (Maf bZIP transcription factor F): acts upstream of or within, IGI with Keap1 PMID:15087497; IGI with Mafg PMID:15087497 | involved in, IBA
- Mafg (Maf bZIP transcription factor G): acts upstream of or within, IGI with Keap1 PMID:15087497 | involved in, IBA

Further genes annotated to more specific terms (62):
- Abca12 (ATP-binding cassette, sub-family A member 12)
- Alox8 (arachidonate 8-lipoxygenase)
- Atoh1 (atonal bHLH transcription factor 1)
- Bmp4 (bone morphogenetic protein 4)
- Cd109 (CD109 antigen)
- Cops3 (COP9 signalosome subunit 3)
- Cyp27b1 (cytochrome P450, family 27, subfamily b, polypeptide 1)
- Dll1 (delta like canonical Notch ligand 1)
- Dsg1a (desmoglein 1 alpha)
- Dsg1b (desmoglein 1 beta)
- Dsg1c (desmoglein 1 gamma)
- Dsp (desmoplakin)
- Erbin (Erbb2 interacting protein)
- Errfi1 (ERBB receptor feedback inhibitor 1)
- Esrp1 (epithelial splicing regulatory protein 1)
- Etv4 (ets variant 4)
- Extl3 (exostosin-like glycosyltransferase 3)
- Ezh2 (enhancer of zeste 2 polycomb repressive complex 2 subunit)
- Foxc1 (forkhead box C1)
- Gdf3 (growth differentiation factor 3)
- Grhl1 (grainyhead like transcription factor 1)
- Hes1 (hes family bHLH transcription factor 1)
- Hes5 (hes family bHLH transcription factor 5)
- Hey1 (hairy/enhancer-of-split related with YRPW motif 1)
- Hey2 (hairy/enhancer-of-split related with YRPW motif 2)
- Hoxa7 (homeobox A7)
- Kdf1 (keratinocyte differentiation factor 1)
- Krt14 (keratin 14)
- Krt15 (keratin 15)
- Krt36 (keratin 36)
- Krt84 (keratin 84)
- Macroh2a1 (macroH2A.1 histone)
- Macroh2a2 (macroH2A.2 histone)
- Med1 (mediator complex subunit 1)
- Msx2 (msh homeobox 2)
- Mycl (Mycl proto-oncogene, bHLH transcription factor)
- Mycn (Mycn proto-oncogene, bHLH transcription factor)
- Ncoa3 (nuclear receptor coactivator 3)
- Notch1 (notch 1)
- Numa1 (nuclear mitotic apparatus protein 1)
- Ovol2 (ovo like zinc finger 2)
- Ovol3 (ovo like zinc finger 3)
- Pkp1 (plakophilin 1)
- Prkch (protein kinase C, eta)
- Ptch1 (patched 1)
- Ptch2 (patched 2)
- Reg3a (regenerating islet-derived 3 alpha)
- Reg3g (regenerating islet-derived 3 gamma)
- Rock1 (Rho-associated coiled-coil containing protein kinase 1)
- Rock2 (Rho-associated coiled-coil containing protein kinase 2)
- Sfn (stratifin)
- Sfrp4 (secreted frizzled-related protein 4)
- Sgpp1 (sphingosine-1-phosphate phosphatase 1)
- Shoc2 (Shoc2, leucine rich repeat scaffold protein)
- Sprr5 (small proline rich protein 5)
- Srsf6 (serine and arginine-rich splicing factor 6)
- Sult2b1 (sulfotransferase family, cytosolic, 2B, member 1)
- Tgfb2 (transforming growth factor, beta 2)
- Trp63 (transformation related protein 63)
- Vdr (vitamin D (1,25-dihydroxyvitamin D3) receptor)
- Zfp36 (zinc finger protein 36)
- Zfp36l1 (zinc finger protein 36, C3H type-like 1)
